nervous system development
Homo sapiens, Harmonizome dataset GO Biological Process Annotations 2025

The process whose specific outcome is the progression of nervous tissue over time, from its formation to its mature state. (Gene Ontology, GO_0007399)

Link: http://amigo.geneontology.org/amigo/term/GO:0007399
Set type: biological process
Association: gene-biological process associations from curated gene annotations
Measurement: association by literature curation

Genes (481):
ACAN ACD ACHE ACTL6A ACTL6B ACVR1B ACVR1C ADAM22 ADAM23 ADGRA2 ADGRB1 ADGRB2 ADGRF1 ADGRG6 ADGRL3 ADGRV1 ADNP2 ADORA1 ADORA2A AHI1 ALDH1A2 ALDH3A2 ALDH5A1 ANKLE2 APAF1
APBA1 APBA2 APLP1 APLP2 APP ARNT2 ARTN ASCL1 ATN1 ATOH1 ATXN10 ATXN3 AXL B3GNT5 BCAN BDNF BOC BPNT1 BTBD1 BTBD2 BTBD3 BTBD6 C3orf70 CABLES1 CBLN1
CDH2 CDK5 CDK5RAP2 CDON CELSR1 CER1 CHAC1 CHD7 CHERP CHRM1 CHRM2 CHRM3 CHRNA3 CHST8 CLN5 CLN8 CNTFR CNTN4 CNTN6 COX7B CRIM1 CRMP1 CSPG5 CTF1 CXCL1
CXCR4 CYP26A1 CYP26B1 CYP26C1 CYP46A1 DACT1 DAGLB DBNL DCHS1 DCLK1 DCTN1 DCX DHX30 DLG1 DLX5 DLX6 DMBX1 DNER DNM3 DOC2A DPF1 DPF2 DPYSL4 DPYSL5 DRD1
DRD2 DSCAM DSCAML1 DVL1 DYRK1A ECRG4 ECT2 EDNRB EFNA5 EFNB3 EGR2 EIF2B2 ELP3 EMX1 EMX2 ENC1 EP300 EPHB1 EPHB2 ERBB3 ERBB4 ERCC6 ESS2 EVL FABP7
FARP1 FAT4 FBXL17 FEZ2 FGF1 FGF10 FGF11 FGF12 FGF13 FGF14 FGF16 FGF17 FGF18 FGF19 FGF20 FGF21 FGF22 FGF23 FGF3 FGF4 FGF5 FGF6 FGF7 FGF8 FGF9
FKTN FLRT3 FN1 FTSJ1 FUZ FZD5 FZD9 FZR1 GBA2 GBX2 GDA GDF11 GDNF GFRA1 GFRA2 GFRA3 GFRA4 GFRAL GJB1 GLIS2 GLRB GMFB GPM6A GPM6B GRHL2
GRIK1 GSN GSTP1 GSX1 HAP1 HAPLN1 HAPLN2 HAPLN3 HAPLN4 HDAC4 HES5 HOXB2 HPCAL4 IGF2BP1 IGF2BP2 IGF2BP3 IGSF8 IL1RAPL2 IL3 INHBA INTU IRF2BPL ITM2B JAG1 JARID2
JRKL KALRN KAT8 KCNQ2 KIRREL3 KLK6 L1CAM LDB2 LGI1 LHX1 LIG4 LIMK1 LINC02762 LLGL1 LOC102724023 LPAR1 LRCH4 LRP5 LRP6 LSAMP LY6H LZTS1 MAB21L2 MAMDC4 MAP1S
MAPT MARCKS MARCKSL1 MARK4 MBD5 MBNL1 MDGA1 MDGA2 MDK MEF2C MERTK MESP1 MNX1 MOBP MOG MPP2 MPP3 MSI1 MSI2 MST1R MTR MYLIP MYT1 MYT1L NAGLU
NAIP NAV1 NAV2 NAV3 NCAN NCAPG NCKAP1 NDP NDUFS2 NDUFV2 NELL1 NES NEURL1 NEUROD1 NEUROD2 NEUROG1 NEUROG3 NF1 NFASC NHEJ1 NHLH1 NHLH2 NINJ1 NINJ2 NLGN1
NLGN2 NLGN3 NMUR2 NOG NOTCH2 NOTO NPAS1 NPAS2 NPTX1 NR2C2 NR2E1 NR2F1 NR2F2 NR2F6 NR5A2 NRCAM NRG1 NRGN NRSN1 NRSN2 NRTN NRXN1 NRXN2 NTF3 NTN5
NUMBL OLFM1 OPHN1 P2RX5 PAFAH1B3 PAX2 PAX3 PAX5 PAX6 PAX7 PAX8 PCDH1 PCDHAC2 PCDHB10 PCDHB11 PCDHB13 PCDHB14 PCDHB16 PCDHB2 PCDHB3 PCDHB4 PCDHB5 PCDHB6 PCDHB9 PCSK9
PDGFC PHOX2B PKD1 PLPPR1 PLXNA1 PLXNA2 PLXNA3 PLXNA4 PLXNB1 PLXNB2 PLXNB3 PLXNC1 PLXND1 POFUT3 POU3F2 POU3F3 POU4F1 POU6F2 PPP1R17 PPP2R5D PPT1 PRDM12 PRG2 PRKD2 PRKN
PRNP PROC PROP1 PROX1 PRPS1L1 PSPN PTEN PTN PTPRD PTPRF PTPRZ1 PTS PXMP2 RAB29 RAPGEF5 RAPGEFL1 RBFOX1 RBFOX2 RBFOX3 RBM45 RELN RITA1 RNF103 ROBO1 ROBO2
ROGDI RPS6KA3 RPS6KA6 RXRA RXRB RXRG RYK S100B SCIN SCN2A SCN8A SCRG1 SDCBP2 SDHA SDK1 SDK2 SEMA4F SEMA5A SEMA6A SEMA6B SERF1A SERPINI1 SH3GL1 SH3GL2 SH3GL3
SHANK2 SHANK3 SHC3 SHH SHOX2 SIAH1 SLC25A23 SLC2A1 SLITRK1 SLITRK6 SMOX SMPD1 SNTG2 SOX10 SOX11 SOX14 SOX3 SOX4 SOX6 SOX8 SP8 SPG7 SPOCK1 SPOCK2 SPTBN1
SRRM4 ST8SIA2 ST8SIA4 STAT3 STIL STMN3 SZT2 TAGLN3 TENM1 TFAP2A TFAP2B TGFB1 TGFBR1 TGFBR2 THOC6 TIMM8A TIRAP TMOD2 TNR TRAK1 TRAK2 TRIM3 TRIM71 TRPC5 TYRO3
UGT8 UNC119 UNC119B USP20 USP33 UTP11 VAX1 VAX2 VCAN VEGFA VLDLR VPS13B VSIG10 VXN WDPCP WDR62 WNT2 WNT8B WWP1 ZBTB16 ZC4H2 ZDHHC2 ZEB1 ZEB2 ZIC1
ZIC2 ZIC3 ZIC4 ZIC5 ZMYND8 ZNF358
